Organism: Homo sapiens
Source: GenCC gene-disease validity submissions

Genes (1):
- MITF (melanocyte inducing transcription factor): strong (autosomal recessive, Labcorp Genetics (formerly Invitae)) PMID:27889061 PMID:30549420; strong (autosomal recessive, G2P) PMID:27889061; strong (autosomal recessive, PanelApp Australia) PMID:27889061 PMID:32541011; supportive (autosomal recessive, Orphanet) PMID:27889061

Disease: coloboma, osteopetrosis, microphthalmia, macrocephaly, albinism, and deafness
Identifier: MONDO:0015014
